Organism: Homo sapiens
Source: DGIdb

Targets (11):
- NTRK3 (neurotrophic receptor tyrosine kinase 3): inhibitor; GuideToPharmacology
- DDR1 (discoidin domain receptor tyrosine kinase 1): inhibitor; GuideToPharmacology
- EIF2AK1 (eukaryotic translation initiation factor 2 alpha kinase 1): inhibitor; GuideToPharmacology
- RIPK3 (receptor interacting serine/threonine kinase 3): inhibitor; GuideToPharmacology
- FLT4 (fms related receptor tyrosine kinase 4): inhibitor; GuideToPharmacology
- RIPK1 (receptor interacting serine/threonine kinase 1): inhibitor; GuideToPharmacology
- AXL (AXL receptor tyrosine kinase): inhibitor; GuideToPharmacology
- MAP4K5 (mitogen-activated protein kinase kinase kinase kinase 5): inhibitor; GuideToPharmacology
- NTRK1 (neurotrophic receptor tyrosine kinase 1): inhibitor; GuideToPharmacology
- MERTK (MER proto-oncogene, tyrosine kinase): inhibitor; GuideToPharmacology
- NTRK2 (neurotrophic receptor tyrosine kinase 2): inhibitor; GuideToPharmacology

Compound: RIPK1 INHIBITOR 22B
